# MP_HYPOPLASTIC_TRABECULAR_MESHWORK

Organism: Mus musculus
Source: MSigDB 2026.2.Mm, Mammalian Phenotype Ontology

decrease in the number of normal cells in normal arrangement in the trabecular meshwork of the eye, typically resulting in decreased size

Members (6):
Bmp4, Cyp1b1, Foxc1, Foxf2, Lgr4, Prss56

Exact source: MP:0004223
